Phenotype: dental epithelium
Species: Danio rerio
Database: ZFIN single-gene phenotypes, by affected structure or process
Description: Epithelium that is part of a developing tooth or dental organ.
Identifier: ZFA:0005134
Synonyms: dental epithelia
Parent terms: is a anatomical entity; is a epithelium
Aspect: zebrafish anatomy

Genes whose perturbation gives this phenotype (2):
- atp2b1a (ATPase plasma membrane Ca2+ transporting 1a): (lacks parts or has fewer parts of type tooth placode) sqet4Et + MO2-atp2b1a ZDB-PUB-130207-7
- clcn7 (Cl-/H+ antiporter 7): (absent) AB + MO1-clcn7 ZDB-PUB-190315-5
